Organism: Mus musculus
Source: miEAA, miRWalk Pathways mature

microRNAs (59):
mmu-let-7b-5p mmu-mir-100 mmu-miR-101a-3p mmu-miR-106b-5p mmu-miR-122-5p mmu-miR-124-3p mmu-miR-126a-3p mmu-miR-133a-3p mmu-miR-136-5p mmu-mir-137 mmu-miR-145a-5p mmu-miR-148a-3p mmu-miR-148b-3p mmu-miR-149-5p mmu-miR-150-5p mmu-miR-152-3p mmu-miR-15a-5p mmu-miR-16-5p mmu-miR-17-5p mmu-miR-181a-5p mmu-miR-18a-5p mmu-miR-195a-5p mmu-miR-19b-3p mmu-miR-1a-3p mmu-miR-205-5p
mmu-miR-20a-5p mmu-miR-214-3p mmu-miR-216a-5p mmu-miR-217-5p mmu-miR-219a-5p mmu-miR-21a-5p mmu-miR-223-3p mmu-miR-24-3p mmu-miR-26a-5p mmu-miR-291a-3p mmu-miR-291b-3p mmu-miR-294-3p mmu-miR-295-3p mmu-miR-297a-5p mmu-mir-29a mmu-miR-301b-3p mmu-miR-302d-3p mmu-miR-30a-5p mmu-miR-30e-5p mmu-miR-31-5p mmu-miR-324-3p mmu-miR-335-5p mmu-miR-340-5p mmu-miR-362-5p mmu-miR-425-5p
mmu-miR-449a-5p mmu-miR-451a mmu-miR-486a-5p mmu-miR-541-5p mmu-miR-709 mmu-miR-758-3p mmu-miR-7b-5p mmu-miR-9-5p mmu-miR-93-5p

microRNA set: mmu05214 Glioma
